methylated histone binding (GO:0035064)
Saccharomyces cerevisiae, YeastEnrichr library GO Molecular Function 2018

Set type: genes annotated to a Gene Ontology molecular function

Genes (16):
PHO23 NTO1 SGF29 SPP1 BYE1 CHD1 RPH1 JHD2 ECM5 YNG1 JHD1 MSH6 SET3 GIS1 YNG2 CTI6
